# CDC73 (cell division cycle 73)

Organism: Homo sapiens
Source: TFLink, small- and large-scale evidence

Targets (544):
ABCA3, ABCB10, ABHD13, ABTB1, ACBD3, ACBD4, ACLY, ACTB, ACTG1, ACTN1, ADAM17, ADAMTSL4, ADAT1, ADD1, ADGB, ADISSP, ADNP, ADRM1, AGO2, AHCTF1, ALG5, ALOXE3, AMD1, ANKRD13D, ANKRD46,
AP2M1, AP2S1, AP5S1, APTX, ARFRP1, ARHGAP45, ARHGEF16, ARHGEF17, ARID2, ARK2N, ARL4A, ARL5C, ARTN, ASB16, ASB3, ASB6, ASCC2, ATF5, ATG4D, ATN1, ATP2A1, ATP5MC2, ATP6V0E2, ATP8B2, ATXN2L,
AZU1, B3GALNT2, B4GALT7, B4GAT1, BAHCC1, BAIAP3, BCKDK, BCLAF1, BEGAIN, BEND6, BMI1, BNIP1, BOLA1, C11orf98, C19orf81, C1orf56, C2orf42, C5orf24, CA13, CALML4, CASKIN2, CASTOR3P, CBL, CC2D2A, CCDC138,
CCDC144NL, CCDC30, CCL27, CD55, CD68, CDAN1, CDCA5, CDH24, CDK5RAP3, CDK9, CEACAM21, CEACAM7, CENPS, CENPS-CORT, CERS2, CFAP206, CFAP410, CFAP418, CFAP53, CGRRF1, CHAC2, CHCT1, CHD9, CHLSN, CIRBP,
CKB, CLK3, CLPB, CNBD2, COG2, COL1A1, COL9A2, CORO6, COXFA4L3, CPNE8, CREB3, CRKL, CSK, CSKMT, CTPS1, CTRL, CTSC, CUL4A, CUL9, CYB5D1, CYBC1, CYC1, CYP2E1, CYRIB, DALRD3,
DDX18, DDX3X, DECR2, DHPS, DIAPH1, DLEU1, DMAP1, DNAH7, DNASE1L2, DONSON, DPP7, DPP9, DQX1, DST, DTWD1, DTWD2, DUS2, DUSP23, DVL2, EBPL, ECI1, EDC4, EDEM1, EHD2, EHMT1,
EIF4G2, ELK4, EMILIN2, EML3, EML6, ENPP3, EPC1, EPHB3, EPN1, EPOR, EPRS1, ESAM, ESYT1, EXOSC3, EXOSC6, EXOSC8, EXTL3, FAM133B, FAM162A, FAM227B, FAM43A, FANCC, FASN, FBXL5, FBXO22,
FBXO31, FBXO34, FBXO6, FCHSD2, FDX2, FIS1, FLT3LG, FMC1, FOXJ3, FOXO3, FRG1, FRS3, FUS, FXN, GAPDH, GNG13, GNL3, GOLGA5, GPS2, GPT, GRN, GRWD1, GTF3C5, H2AC6, H2BC18,
H2BC21, H4C1, H6PD, HAGHL, HAX1, HDAC10, HES6, HEXIM1, HNRNPC, HNRNPU, HROB, HSF1, HSPA6, HSPB1, HYKK, IER2, IER5, IGLV1-51, IL4I1, ILF2, IMPA1, IMPDH2, ING1, ING5, INKA1,
INPP4B, INPP5K, INTS14, IPO4, IQANK1, IQGAP2, ISYNA1, ITGA3, ITGAL, JADE1, KAT5, KATNBL1, KBTBD4, KDELR1, KDM2A, KDM3B, KHDC4, KLF7, KNL1, LAMA5, LASP1, LCP2, LIG4, LIMD2, LRRC24,
LRRC41, LSM11, LSM2, LTA4H, MAD1L1, MAFA, MAN2A2, MAN2C1, MAP1LC3B, MAP7, MAPK8IP3, MARS1, MAZ, MBD6, MBNL1, MCEE, MCM3AP, MCRIP2, MED16, MED23, MED4, MEF2A, MEF2C, METTL26, MEX3C,
MGAT4B, MIF4GD, MIX23, MLX, MMP14, MPHOSPH10, MPPE1, MROH6, MRPL13, MRPL58, MRPS15, MRPS26, MSTO1, MTBP, MTERF1, MTF2, MTFR1L, MTIF2, MUS81, MYBPH, MYL12A, MYNN, MYO15B, MYO1F, MZF1,
NACA, NADK, NAE1, NANOS1, NBEAL2, NCBP2, NCBP2AS2, NCKIPSD, NCOA7, NDUFC1, NDUFS3, NDUFS7, NDUFV1, NEK6, NEK8, NFE2L2, NFX1, NIBAN1, NICN1, NKIRAS2, NLRX1, NOC3L, NOL7, NUCLEOLIN, NUF2,
NUFIP2, NUP62, NXF1, ODAD4, ODR4, OSGEPL1, P4HB, PABPC1, PABPC1L, PABPN1, PAFAH2, PALM, PANK2, PARP12, PARP2, PBRM1, PCID2, PDE4A, PEA15, PEX19, PFDN4, PHF1, PIAS1, PIGV, PIN1,
PITPNM1, PLCD1, PLEKHG2, PLEKHM3, PLXDC1, PNRC1, POLM, POLR2C, POLR3B, POLR3E, POP5, PPP1R27, PPP4C, PPP4R3A, PPP6R1, PRAME, PRDM8, PRICKLE4, PRKCG, PRMT3, PRPF6, PRR7, PRRT2, PSMB3, PTBP2,
PTMA, PTPN6, PTRH2, PYGM, RAB32, RAD23A, RAD52, RASL11A, RBBP5, RBIS, RBM17, RBM23, RBM4, RECQL5, REPS1, REV1, REXO1, RGS5, RHBDF2, RHOC, RHOF, RILP, RINT1, RND2, ROM1,
RPGR, RPL18, RPL27A, RPL31, RPL37, RPS7, RPSA, RRAGC, SACM1L, SAMD10, SAMD4B, SATB2, SBNO2, SCAMP3, SCAND1, SCFD1, SEC22B, SEC62, SECISBP2, SELENOO, SENP6, SETD7, SEZ6, SGF29, SGK3,
SIRAL1, SIRPB1, SKIC2, SKIL, SLC14A2, SLC16A3, SLC24A1, SLC25A20, SLC25A38, SLC2A4RG, SLC35B2, SLC35E1, SLC3A2, SLC4A8, SLC60A1, SMARCC2, SMG7, SNAPC3, SNAPC5, SNRPD1, SNRPE, SPNS1, SPOCD1, SQLE, SRCIN1,
SRP9, SRSF4, SSBP1, STRN4, STXBP3, SUMF2, TADA2B, TAF1C, TAFA2, TAP2, TATDN3, TBC1D4, TBL1X, TBX18, TBX6, TCIRG1, TEDC2, TFEB, THTPA, TIA1, TIMM50, TIPARP, TIPE1, TLE1, TLE6,
TLL2, TLN1, TMBIM4, TMEM106A, TMEM14EP, TMEM170A, TMEM179B, TMEM222, TMEM230, TMEM86B, TOMM20, TOMM40, TOMM6, TP53, TPM4, TPR, TRABD, TREM1, TRGV1, TRGV4, TRIM3, TRIM41, TRIM65, TRPC4AP, TSC2,
TSEN54, TSSC4, TTC27, TTLL12, TTLL3, TTYH1, TUBGCP6, TUSC2, TUT1, U2AF2, UBE2G2, UNC13D, UQCC5, UQCR11, USHBP1, USP11, USP15, UTP25, VARS1, VAT1, VEZF1, VIRMA, VPS39, VTA1, WDR6,
WDR70, WRAP53, YBEY, ZBTB37, ZC3H10, ZCCHC4, ZEB2, ZFHX2, ZFP69B, ZFPL1, ZNF34, ZNF385A, ZNF398, ZNF425, ZNF782, ZNF839, ZNF843, ZNFX1, ZNHIT6
